Disease: mitochondrial complex IV deficiency nuclear type 20
Species: Rattus norvegicus
Database: Alliance of Genome Resources disease annotations
Description: A COX deficiency, benign infantile mitochondrial myopathy that has material basis in homozygous mutation in the COX5A gene on chromosome 15q24.2.
Identifier: DOID:0070505
Synonyms: COX5A-RELATED CONDITION; MC4DN20
Parent terms: is a autosomal recessive disease; is a COX deficiency, benign infantile mitochondrial myopathy
Evidence codes: IEA electronic annotation

Associated genes (2):
- Cox5a (cytochrome c oxidase subunit 5A): implicated via orthology, IEA based on COX5A (Hsa)
- LOC100361008 (Cytochrome c oxidase subunit 5A, mitochondrial-like): implicated via orthology, IEA based on COX5A (Hsa)
